lymph vessel
Danio rerio, FishEnrichr library Anatomy GeneRIF Predicted zscore

Set type: genes predicted for the term from their co-expression with genes already linked to it

Genes (49):
acvrl1, add3a, ahr2, angptl1a, angptl2b, ar, cav1, cd2ap, col12a1a, cyp26b1, ddc, dusp6, ehd1b, erbb2, fhl1b, flt4, fn1a, gfi1b, hnf1ba, itgb1a, jupa, klf6a, lama5, ltbp3, lum,
mafba, mdka, meis1b, mmp15a, mmp2, myh9a, myo1cb, net1, osr1, ptges, rap1b, rbp4, ren, rock2a, scarb2a, slc26a6l1, tal1, tgfb1b, tgfb3, tp63, wls, wt1b, yap1, zeb2a
